16597596-TableS2-1
Homo sapiens, Harmonizome dataset GeneSigDB Published Gene Signatures

Study: PMID:16597596
Link: http://genesigdb.org/genesigdb/signaturedetail.jsp?signatureId=16597596-TableS2-1
Set type: PubMedID
Association: gene-PubMedID associations by PubMedID of publication reporting gene signature
Measurement: association by data aggregation

Genes (51):
THOC1 DDX52 GPX1P1 PBX3 CHD9 ELF2 HLA-DRA FCGRT RHOBTB1 IRX5 COL4A5 GNPDA1 CASP3 CTCF MEIS1 CD74 MYB FOXC1 GSE1 LTBP1 HLA-DPB1 RASGRP3 ANKMY2 RAB31 WT1
PECAM1 TFDP2 MYCN CD300A HLA-DQB1 ADARB1 ZNF254 SMC4 RNMT USP20 HLA-DMA HLA-DRB3 HLA-DMB FAM168B IGSF6 PAIP1 RRAS KDM5B NCF2 HLA-DPA1 ACSM3 RYK BCLAF1 HCK LY86
HLA-B
